# paracellular tight junction channel activity

Organism: Homo sapiens
Source: Gene Ontology annotations
Aspect: molecular function
Evidence codes: IBA biological aspect of ancestor; IDA direct assay; IEA electronic annotation

Enables size- and charge-selective transport of solutes through a tight junction barrier paracellularly, across the epithelium.

Genes annotated directly (7):
- CLDN10 (claudin 10): enables, IDA PMID:19383724; IDA PMID:35650657; IDA PMID:36008380; IBA
- CLDN15 (claudin 15): enables, IDA PMID:31188544; IDA PMID:35650657; IDA PMID:36008380; IBA
- CLDN16 (claudin 16): enables, IDA PMID:16234325; IDA PMID:18188451; IBA
- CLDN17 (claudin 17): enables, IDA PMID:22402829; IBA
- CLDN19 (claudin 19): enables, IDA PMID:18188451; IBA
- CLDN2 (claudin 2): enables, IDA PMID:20460438; IDA PMID:36008380; IBA; IEA
- CLDN8 (claudin 8): enables, IBA

Identifier: GO:0160187
Synonyms: claudin pore
Parent terms: is a transporter activity
